# Personal history of allergy to medicinal agents

Organism: Homo sapiens
Source: Enrichr library PheWeb 2019
Set type: genes mapped to variants associated with a trait
Resource: http://pheweb.sph.umich.edu/

Genes (25):
- UTRN (utrophin)
- KICS2 (KICSTOR subunit 2)
- SMIM20 (small integral membrane protein 20)
- CPNE5 (copine 5)
- AGR3 (anterior gradient 3, protein disulphide isomerase family member)
- TFAP2C (transcription factor AP-2 gamma)
- PLXNA2 (plexin A2)
- SCAND3 (SCAN domain containing 3)
- UBASH3B (ubiquitin associated and SH3 domain containing B)
- TGFBR3 (transforming growth factor beta receptor 3)
- SPATA17 (spermatogenesis associated 17)
- ADH7 (alcohol dehydrogenase 7 (class IV), mu or sigma polypeptide)
- PARD3B (par-3 family cell polarity regulator beta)
- CCSER2 (coiled-coil serine rich protein 2)
- TRMT10A (tRNA methyltransferase 10A)
- OR2J2 (olfactory receptor family 2 subfamily J member 2)
- SRGAP1 (SLIT-ROBO Rho GTPase activating protein 1)
- TTC27 (tetratricopeptide repeat domain 27)
- GUCY1A2 (guanylate cyclase 1 soluble subunit alpha 2)
- SPSB1 (splA/ryanodine receptor domain and SOCS box containing 1)
- AOX1 (aldehyde oxidase 1)
- ACTL7B (actin like 7B)
- ADGRL2 (adhesion G protein-coupled receptor L2)
- EMCN (endomucin)
- SARAF (store-operated calcium entry associated regulatory factor)
